Organism: Candidozyma auris
Source: Gene Ontology annotations
Aspect: cellular component
Evidence codes: IEA electronic annotation

Genes annotated directly: located in, IEA (24):
B9J08_000485, B9J08_004902, B9J08_000510, B9J08_005346, B9J08_001082, B9J08_000970, B9J08_000587, B9J08_003387, ELM1, B9J08_000822, B9J08_000269, B9J08_000748, B9J08_001137, B9J08_004653, B9J08_004339, B9J08_005213, B9J08_003828, B9J08_000492, TAO3, B9J08_000417, RAS1, B9J08_001780, B9J08_001340, B9J08_002611

Further genes annotated to more specific terms (3):
- FKS1
- GLC7 (type 1 serine/threonine-protein phosphatase catalytic subunit GLC7)
- RHO1 (Rho family GTPase RHO1)

GO term: cell cortex of cell tip
The region directly beneath the plasma membrane at the cell tip. The cell tip is the region at either end of the longest axis of a cylindrical or elongated cell.
Identifier: GO:0051285
Synonyms: cell cortex of cell end
Parent terms: is a cell cortex region; part of cell tip
Child terms with annotated genes: cell cortex of non-growing cell tip (2); cell cortex of growing cell tip (9)
